Transcription factor: HOXC5 (homeobox C5)
Species: Homo sapiens
Database: ChEA3 tissue library, retina
Content: genes co-expressed with the factor in samples of this tissue

Co-expressed genes (300):
DNMT3L, HOXC13, PNKDP1, DUSP9, CTD-2139B15.1, EIF1P4, CPS1, RP11-762N20.1, RPS24P17, HOXC10, MAGEA9, ART1, RP11-471M2.4, HOXA13, CTC-295J13.3, ALPG, HOXC11, TFRC, HOXA10, MAGEB2, STUM, HOXA11, RP11-599B13.9, MISP, CT83,
POU2AF2, ALPI, C11orf86, RP11-810P12.1, PAGE1, FOXN1, RAP2CP1, MAGEA3, RRM1, SLC12A3, RP11-470B22.1, H2AC19, RPL18P13, PSCA, S100P, PCSK9, ALPP, SPINK6, BST2, PRSS21, AC006130.4, TPT1P12, OSBPL5, HOXA6, AKAP8P1,
TLX3, PRAC2, LY6K, GDA, CH17-38B12.4, ZFHX3, CD24P2, MAGEB6, H3C15, H3C14, RP1-142F18.2, MAGEA6, SLC25A24P1, RP3-406C18.1, CTB-159G17.4, H3C13, HOXA10-HOXA9, MRPS35P3, RP11-736N17.9, PKP3, CCN5, BRIX1, MCRIP2P1, RP11-748H22.1, NPY4R2,
ABCC2, IGHV1OR15-4, RP11-361C13.1, HMGN1P16, TNFSF9, AC087762.1, ENPP7, PTGES, SLC7A5P2, SAPCD2P3, RNY4P13, MYPN, KCNK15, PTMAP4, PZP, H4C9, HOXC6, RP1-85D24.1, AC092570.1, IGFL1P1, ECEL1P1, CD70, EVPLL, RP1-169K13.3, HOXB6,
MSLNL, AC016577.1, RP11-834C11.12, EPPK1, H3P26, H3C10, MFSD12, PRR23A, SSU72P6, FZD10, C19orf33, EN2, EPGN, RP11-313M3.1, H4C11, SACK1A, CTD-3222D19.2, RP11-144G6.13, GLP2R, SNX18P2, TEKTIP1, H4C14, H2AC12, MAGEB17, H3C4,
PRTN3, GAL, HPDL, TESC, CLDN7, FGL1, S100A4, LGALS9B, MSLN, PDE1A, SSTR1, OXCT1, RP11-448K10.1, PDCD6, H2BC15, MCM2, IMPA2, H2BC7, ATP5MC1P6, ASS1P1, RHOV, RP11-666O2.4, RNF182, CFD, RP11-354B3.1,
NXPE2, ZNF831, RHOG, H3C9P, RP11-775A1.2, MTND3P1, RP11-1223D19.6, CU104787.1, AC007136.1, AP000358.5, RP11-507F16.1, RPS4XP12, DNPH1, TMEM238, ANXA8, ANXA2R, H2BC17, OR51R1P, MYZAP, SLC43A3, ECEL1P3, RP13-766D20.1, GPATCH4, ZG16B, RP11-712L6.8,
RP11-145E5.5, GJB3, NME1P1, CAPG, H2AC13, MRM3, CTD-2116N17.1, RP11-460N20.3, GATA2, PITX1, VTI1BP4, H3C8, NPY4R, OAS1, AVPI1, RP11-864G5.7, HNRNPA1P33, BRINP3, SNRPCP5, RP3-363L9.1, THOC3, EBP, H2BC12, PRDM15, H2AC7,
H1-1, NKX2-8, CTD-2138O14.1, OTULINL, HOXB7, H2AJ, LRFN4, RNF223, AC009133.22, NUP98, RP11-589M2.1, CTC-429P9.4, AL022344.2, ZBTB45P2, CITED4, AGFG2, FEN1, GKN2, NKX2-3, CARD10, RP1-4G17.5, RP11-603B24.6, TSR1, SSU72L4, SEC14L4,
MAGEA12, NDUFC2, SOX17, H2BC13, EXOSC2, PDHA1, TRAP1, ORC1, CTD-2165H16.3, RP11-481L19.2, TMPRSS3, GCHFR, RP11-718M20.5, SRMS, RP11-447H19.4, PRPS2, LENG9, RP11-864G5.8, COX6CP2, H2BC9, PASD1, CHAF1A, EIF2S3, HMX3, RAB26,
FRAT2, SCCPDH, AC007326.1, ZNF622, AL022578.1, H2AC15, CDYL2, SLX1A, HTATIP2, POLR3E, CDA, MYC, PPAN, UCK2, RPS2P25, CTC-479C5.11, SPINK13, MACROD1, TINCR, MRPL36, CYB5B, H2AC21, CBY3, ZNF354B, H4C1,
PIM3, TCFL5, P2RX5, PIGPP4, FOXL2, ASB9, RFC2, RP1-34B20.21, AVPR2, SERPINB5, ABCF1, MRPS34, FASTKD4, HMG20B, HOXB8, CCT3, MID1IP1, SVEP1, CTD-2015B23.2, ASS1, POLA1, RNASEH2A, CH507-9B2.2, RP11-573D15.1, BARHL1
